# monoatomic anion transmembrane transport

Organism: Schizosaccharomyces pombe
Source: Gene Ontology annotations
Aspect: biological process
Evidence codes: IEA electronic annotation

The process in which a monoatomic anion is transported across a membrane. Monatomic anions (also called simple anions) are negatively charged ions consisting of exactly one atom.

Genes annotated directly (1):
- por1 (voltage-dependent anion channel protein): involved in, IEA

Further genes annotated to more specific terms (7):
- SPOM_SPBC887.02 (ClC chloride channel)
- fex1 (plasma membrane fluoride export channel Fex1)
- sul1 (sulfate transporter)
- SPOM_SPBC19C7.11 (ClC chloride channel)
- sul2 (sulfate transporter)
- fex2 (plasma membrane fluoride export channel Fex2)
- vhc1 (vacuolar membrane cation-chloride cotransporter Vhc1)

Identifier: GO:0098656
Synonyms: anion transmembrane transport
Parent terms: is a monoatomic anion transport; is a monoatomic ion transmembrane transport
Child terms with annotated genes: chloride transmembrane transport (5); fluoride transmembrane transport (2)
